gap junction channel activity involved in bundle of His cell-Purkinje myocyte electrical coupling
Gallus gallus, Gene Ontology annotations

A wide pore channel activity that enables a direct cytoplasmic connection from a bundle of His cell to a Purkinje myocyte. The gap junction passes electrical signals between the cells contributing to cardiac conduction.

Identifier: GO:0086078
Parent terms: is a gap junction channel activity involved in cardiac conduction electrical coupling
Aspect: molecular function
Evidence codes: IEA electronic annotation

Genes annotated directly (1):
- GJA5 (gap junction protein alpha 5): enables, IEA
